GO term: regulation of T cell differentiation
Species: Homo sapiens
Database: Gene Ontology annotations
Description: Any process that modulates the frequency, rate or extent of T cell differentiation.
Identifier: GO:0045580
Synonyms: regulation of T lymphocyte differentiation; regulation of T-cell differentiation; regulation of T-lymphocyte differentiation
Parent terms: is a regulation of lymphocyte differentiation; is a regulation of T cell activation
Regulates: regulates T cell differentiation
Child terms with annotated genes: regulation of T cell differentiation in thymus (19); regulation of extrathymic T cell differentiation (2); regulation of memory T cell differentiation (10); negative regulation of T cell differentiation (57); positive regulation of T cell differentiation (102); regulation of cytotoxic T cell differentiation (3); regulation of gamma-delta T cell differentiation (5); regulation of regulatory T cell differentiation (45); regulation of alpha-beta T cell differentiation (66); regulation of pro-T cell differentiation (1)
Aspect: biological process
Evidence codes: IDA direct assay; IEA electronic annotation; ISS sequence or structural similarity; NAS non-traceable author statement; TAS traceable author statement

Genes annotated directly (6):
- BCL6 (BCL6 transcription repressor): involved in, IEA
- SPINK5 (serine peptidase inhibitor Kazal type 5): involved in, TAS PMID:12915442
- CD2 (CD2 molecule): involved in, NAS PMID:11544295
- METTL3 (methyltransferase 3, N6-adenosine-methyltransferase complex catalytic subunit): involved in, NAS PMID:37349284; ISS
- METTL14 (methyltransferase 14, N6-adenosine-methyltransferase non-catalytic subunit): involved in, NAS PMID:37349284
- PRELID1 (PRELI domain containing 1): involved in, IDA PMID:18945965

Genes annotated directly: involved in, ISS; IEA (4):
ABL1, CCR2, CRTAM, TBX21

Complexes and other annotated entities (1):
- Methyltransferase complex, METTL3-METTL14: involved in, NAS PMID:37349284

Further genes annotated to more specific terms (159):
ACTB, ACTL6A, ACTL6B, ADAM8, AMBRA1, ANXA1, AP3B1, ARID1A, ARID1B, ARID2, ASCL2, BATF, BMP4, BRD2, BRD4, BRD7, CAMK4, CBFB, CCL19, CD27, CD46, CD69, CD80, CD86, CDKN2A,
CLPTM1, CR1, CTLA4, DUSP10, EP300, FANCA, FOXJ1, FOXN1, FOXO3, FOXP3, GATA3, GLI2, GLI3, GPR65, HLA-DRA, HLA-DRB1, HLA-G, HMGB1, IFNA2, IFNB1, IFNL1, IHH, IL12B, IL12RB1, IL18,
IL2, IL23A, IL23R, IL27, IL2RA, IL2RG, IL36B, IL4, IL4I1, IL7, IL7R, IRF1, IRF4, JAK3, JUNB, KAT2A, KAT5, KCNK18, KLHL25, LAG3, LEF1, LGALS1, LILRB2, LILRB4, LOXL3,
MALT1, MDK, MIR21, MIR30B, NCKAP1L, NFKBID, NFKBIZ, NKAP, NLRP3, OPA1, PBRM1, PCK1, PHF10, PIK3R6, PNP, PRDM1, PRKCZ, PSG9, PSMA1, PSMA2, PSMA3, PSMA4, PSMA5, PSMA6, PSMA7,
PSMB1, PSMB10, PSMB2, PSMB3, PSMB4, PSMB8, PSMB9, PTPN2, RAG1, RAG2, RARA, RASGRP1, RC3H1, RC3H2, RHOA, RHOH, RUNX1, RUNX3, SART1, SH3RF1, SHH, SLC4A2, SMAD7, SMARCA2, SMARCA4,
SMARCB1, SMARCC1, SMARCC2, SMARCD1, SMARCD2, SMARCD3, SMARCE1, SOCS1, SOCS5, SOD1, SOX12, SOX13, SOX4, STAT5A, TCF7, TESPA1, TGFB1, TGFBR2, TMEM131L, TNFSF18, TNFSF4, TNFSF9, TOX, VNN1, VSIR,
XBP1, ZAP70, ZBTB1, ZBTB16, ZBTB7B, ZC3H12A, ZC3H8, ZMIZ1, ZNF683
